Organism: Xenopus laevis
Source: Alliance of Genome Resources disease annotations
Evidence codes: IEA electronic annotation

Associated genes (1):
- brdt.S (bromodomain, testis-specific S homeolog): implicated via orthology, IEA based on BRDT (Hsa)

Disease: spermatogenic failure 21
A male infertility due to acephalic spermatozoa that is characterized by acephalic spermatozoa, reduced sperm number and impaired sperm motility that has material basis in homozygous mutation in the BRDT gene on chromosome 1p22.
Identifier: DOID:0070163
Synonyms: BRDT-RELATED CONDITION; SPGF21
Parent terms: is a autosomal recessive disease; is a male infertility due to acephalic spermatozoa
